Gene list: PMC7248321 F5
Species: Homo sapiens
Database: Enrichr library PFOCR Pathways 2023
Study: PMC7248321
Set type: genes read from a pathway figure of a published paper
Resource: https://pfocr.wikipathways.org/

Genes (48):
ABI2, ACVRL1, AREG, ARFIP2, ATG5, BMF, CDC42BPA, CDC42EP3, CHCHD3, CSF1, DDX11, ELF3, FERMT2, FIS1, FLNB, GBA1, GSTM1, GSTM2, HAUS8, HNRNPA1, HYOU1, INPPL1, ITGA3, ITGA5, KIF13B,
KITLG, MARK4, MIA3, MID1, MKI67, MYC, NCAPG, NEK6, NOX5, PDK4, PHB1, PHF20, PLXNB1, POLDIP3, PVR, RAN, RELA, RIOX2, SERINC3, SLAIN2, SPIRE1, TBC1D20, TXNRD1
